Experiment (factor, cell type, genome): ATF2 GM12878 HG19
Species: Homo sapiens
Database: ChEA3, ENCODE ChIP-seq library
Content: genes bound by the factor in one ENCODE ChIP-seq experiment

Putative targets (1504):
AAMP, AARS2, ABCA17P, ABCC10, ABRAXAS2, ABT1, ACAD10, ACAD9, ACP2, ACTR3B, ACTR6, ADAM17, ADAMTS6, ADAR, ADNP2, ADPGK, ADPRS, AFF3, AFF4, AFG2A, AFG2B, AGA, AGGF1, AGK, AGO3,
AGPAT4, AHCYL1, AIMP2, AKAP8, AKAP8L, AKIRIN1, AKR1A1, AKR1B1, AKR1B15, ALG10B, ALG13, ALG2, ALKBH1, ALKBH2, ALKBH3, ALKBH8, AMDHD2, ANAPC10, ANAPC16, ANAPC2, ANGEL1, ANGPTL6, ANKFY1, ANKRD13C-DT, ANKRD39,
ANKRD40, ANP32E, AP2B1, AP2S1, API5, APLF, APOO, APRT, APTX, AQR, ARB2A, AREL1, ARF3, ARFIP1, ARFIP2, ARFRP1, ARHGAP30, ARHGAP9, ARHGDIB, ARL6, ARMC1, ARMCX3, ARPC3, ARPP19, ASB8,
ASNSD1, ATF4, ATF6, ATF7, ATG14, ATG16L1, ATG5, ATP10D, ATP1A1, ATP5F1B, ATP5F1C, ATP5F1D, ATP5MC3, ATP5ME, ATP5MG, ATP5PO, ATP6V0A1, ATP6V0D1, ATP6V1C1, ATP6V1H, ATXN2, AURKAIP1, AZIN1, B3GAT3, BANK1,
BAZ2B, BBS10, BCAS2, BCL2L13, BCLAF1, BCRP2, BCS1L, BDNF-AS, BDP1, BFAR, BLOC1S1, BLOC1S5, BLOC1S5-TXNDC5, BMS1P4, BNIP1, BORCS5, BPGM, BPNT1, BRCA1, BRF2, BRK1, BRMS1, BSDC1, BTBD10, BTD,
BTK, BUD13, BUD31, BYSL, C1D, CAB39L, CAHM, CALM1, CAMLG, CARD8-AS1, CASP9, CBX1, CBX8, CCAR1, CCDC121, CCDC13, CCDC142, CCDC163, CCDC25, CCDC47, CCDC6, CCDC7, CCDC77, CCDC86, CCDC9,
CCL22, CCL3, CCL5, CCND2, CCR1, CCT4, CCT5, CCT6B, CCT7, CD28, CD2AP, CD55, CD86, CDADC1, CDC123, CDC20, CDC37L1, CDC42, CDC42SE1, CDC42SE2, CDC5L, CDCA5, CDK11A, CDK11B, CDK12,
CDK16, CDK4, CDK5RAP1, CDKAL1, CDS2, CEBPZ, CELF6, CENPE, CENPK, CENPL, CENPP, CENPW, CEP135, CEP290, CEP83, CEP97, CERT1, CFP, CHCHD5, CHD1L, CHD8, CHMP1B, CHUK, CIAO2A, CIAO3,
CIAPIN1, CITED2, CKLF, CKLF-CMTM1, CLASP2, CLDND1, CLEC17A, CLEC7A, CLN5, CLNK, CLPB, CLPP, CLTB, CMC1, CNDP2, CNOT9, CNP, CNST, CNTROB, COA5, COASY, COG8, COMMD2, COMMD4, COPB1,
COPB2, COPE, COPS2, COPS3, COPS4, COPS5, COPS7A, COPS7B, COQ10B, COQ2, COQ3, COQ4, COQ5, COQ9, COX16, COX4I1, COX7A2L, COX7C, CPEB3, CPNE1, CPOX, CPSF2, CPSF7, CRBN, CREBL2,
CREBZF, CRELD1, CREM, CRK, CRLF2, CRYZ, CSF2RB, CSNK1G3, CSRP1, CSTF3, CTC1, CTDSPL2, CTNNB1, CTNND1, CTU2, CUEDC1, CUEDC2, CUL2, CUL4A, CUTC, CWC25, CWF19L1, CXCR3, CYB561D1, CYB5B,
CYB5R4, CYP4V2, CYP51A1, DAAM1, DAPP1, DARS2, DBT, DCAF10, DCAF11, DCAF16, DCDC1, DCP1A, DCP2, DCTN1, DCTN2, DCUN1D5, DDIT4, DDX18, DDX19A, DDX20, DDX21, DDX23, DDX24, DDX27, DDX39A,
DDX47, DDX51, DDX6, DEF6, DELE1, DEPDC4, DET1, DGAT1, DHCR7, DHDDS, DHRS1, DHRS13, DHX33, DHX35, DHX37, DHX38, DHX40, DIAPH3, DIS3L2, DLGAP1-AS1, DMAP1, DNAAF10, DNAJA3, DNAJC14, DNAJC2,
DNAJC24, DNAJC27, DNAJC27-AS1, DNAJC30, DNAJC4, DNAJC8, DNAJC9, DNASE2, DNMT3A, DNTTIP1, DNTTIP2, DOP1A, DPH6, DPH7, DPM1, DPM3, DPP3, DR1, DRAM1, DRG1, DRG2, DSTYK, DTNA, DUS1L, DUS2,
DUS4L, DVL2, DYM, DYNC2I2, DYNLT3, E2F6, E2F8, EAF2, EARS2, ECD, ECI1, EDC4, EED, EEF1B2, EEF2, EFCAB7, EGR4, EHD1, EIF1AD, EIF2B1, EIF2B3, EIF2B4, EIF3D, EIF3E, EIF3G,
EIF3H, EIF3K, EIF4A2, EIF4A3, EIF5A, ELMOD3, ELOC, ELOVL5, EMC2, EMC3, EMC6, EMC8, EMC9, EMG1, EPRS1, ERBIN, ERI1, ESF1, ESPL1, ESYT2, ETF1, ETFA, EVI2B, EXD2, EXD3,
EXOC2, EXOC7, EXOSC1, EXOSC3, EXOSC6, EXT1, FABP5P3, FAF2, FAM111A, FAM133B, FAM167A, FAM47E, FANCD2, FANCG, FANCI, FASTKD2, FASTKD4, FBXL12, FBXL9P, FBXO22, FBXO24, FBXO28, FBXO34, FBXO4, FBXO46,
FBXO5, FBXW5, FCF1, FCMR, FCRLA, FDPS, FDX2, FER, FGFR1OP2, FKBP15, FKBP1A, FKBP1A-SDCBP2, FKBP3, FKBPL, FLI1, FLRT3, FLT3LG, FLVCR1-DT, FOS, FOSL1, FRA10AC1, FRG1, FSCN1, FYCO1, G6PC3,
GADD45GIP1, GALE, GALK2, GAR1, GARS1, GATAD1, GATC, GBA1, GBF1, GBP4, GCC1, GCC2, GCDH, GCLC, GEM, GFI1, GFM1, GFM2, GGCT, GGCX, GHITM, GHRL, GINS1, GINS3, GLB1L,
GLIPR1, GLIPR1L2, GLO1, GLOD4, GLYCTK, GMFB, GMPPA, GNGT2, GNL3, GON4L, GOSR1, GOT2, GPALPP1, GPAM, GPATCH2, GPATCH3, GPATCH4, GPATCH8, GPCPD1, GPER1, GPR18, GPS2, GRPEL2, GRWD1, GSTA4,
GSTM4, GTF2A1, GTF2B, GTF2H1, GTF2H3, GTF3C3, GTSE1, GUF1, GUK1, GUSBP4, H1-10, H1-10-AS1, H2AX, H2BC10, H2BC13, H2BC8, H4C3, H4C8, HASPIN, HAUS2, HAUS4, HAUS5, HCG25, HEATR1, HEATR5A,
HERC1, HERC5, HIBADH, HIF1AN, HLA-DQA1, HLA-E, HMBS, HMGA1, HMGN3, HMOX2, HNRNPA1L2, HNRNPA2B1, HNRNPH1, HNRNPH2, HPS4, HPS5, HSPA9, HSPB1, HSPBAP1, HSPE1, HSPE1-MOB4, IARS1, ICAM2, ICE2, IDH3B,
IFI30, IFIT3, IFIT5, IFITM1, IFT20, IFT38, IFT46, IFT56, IFT57, IGFLR1, IGHMBP2, IK, IL10RA, IL15, IL32, IL3RA, IL4I1, ING3, INO80D, INTS10, INTS13, INTS5, INVS, IPO11, IPO4,
IPO7, IPPK, IQCB1, IQCC, IRAG2, IRF2BPL, ITGB1BP1, ITGB3BP, ITGB7, ITPR1, JADE1, JMJD4, JMJD8, JPX, KANSL3, KAT7, KATNA1, KATNIP, KBTBD6, KBTBD7, KCNA2, KCTD11, KCTD5, KDM4C, KDM5C,
KIAA1143, KIAA1191, KIF15, KIF18A, KIF20A, KIF20B, KIF2C, KLC1, KLHDC3, KLHL12, KLHL20, KLHL28, KLHL6, KRR1, KSR1, KXD1, KYAT1, LACTB2, LAPTM4B, LARP4, LARS1, LBH, LEMD2, LEO1, LIN7C,
LINC00265, LOH12CR2, LPXN, LRRC23, LRRC40, LRRC57, LRRC59, LSM10, LSM3, LSM6, LSP1, LTN1, LTV1, LUC7L, LUC7L3, LXN, LY9, LY96, LYSMD1, LZTFL1, MAD2L1, MAFF, MAGOHB, MAGT1, MANBAL,
MAP2K2, MAP3K13, MAP3K7, MAP4, MAP9, MAPK14, MARCHF5, MARS1, MAX, MBD2, MBIP, MBTPS1, MBTPS2, MCM10, MCM3, MCM8, MCRS1, MCTS1, MDM4, MDN1, MED1, MED11, MED17, MED18, MED20,
MED23, MED28, MED30, MED4, MED8, MEF2A, METTL14, METTL15, METTL16, METTL18, METTL2B, METTL4, METTL9, MFAP1, MGST3, MICOS10, MIGA1, MIMS1, MIPEP, MIR196A1, MIR3124, MIR3175, MIR3178, MIR3655, MIR3928,
MIR4437, MIR4522, MIR4530, MIR4674, MIR4707, MIR564, MIS18BP1, MITD1, MLH1, MMACHC, MMS22L, MOB1A, MOB3A, MOB4, MON1B, MORC3, MOSPD3, MPV17, MRE11, MRM1, MRM3, MRPL17, MRPL19, MRPL20, MRPL21,
MRPL28, MRPL3, MRPL30, MRPL35, MRPL38, MRPL39, MRPL40, MRPL44, MRPL47, MRPL50, MRPL55, MRPL58, MRPS14, MRPS15, MRPS16, MRPS17, MRPS2, MRPS24, MRPS27, MRPS31, MRPS33, MRPS35, MRPS7, MS4A1, MTERF1,
MTERF4, MTF2, MTHFSD, MTIF2, MTMR9, MTRF1L, MYL12A, MYL6B, MYO1G, MZB1, NAF1, NAGK, NARF, NARS1, NARS2, NASP, NCAPG2, NCAPH2, NCOA4, NDC1, NDC80, NDST2, NDUFA13, NDUFA2, NDUFA5,
NDUFA7, NDUFA9, NDUFAB1, NDUFAF1, NDUFB6, NDUFB7, NDUFV1, NECAP1, NECAP2, NEDD1, NEK9, NELFA, NEMF, NEU1, NEURL2, NFE2L2, NFKB1, NFKBIA, NFX1, NGLY1, NGRN, NHP2, NIBAN3, NIF3L1, NKAP,
NKAPP1, NME6, NMI, NOA1, NOB1, NOC3L, NOC4L, NOL10, NOL11, NOL12, NOL7, NOL8, NOL9, NOP10, NOP14, NOP2, NOSIP, NPLOC4, NPM1, NPPC, NR4A3, NRDC, NSL1, NSMCE2, NSUN6,
NUDT6, NUDT9, NUFIP1, NUP107, NUP205, NUP43, NUP54, NUP85, NUP98, OAS2, OAZ1, OGA, OGFOD2, OGG1, OMA1, OPA1, OPA3, ORMDL3, OS9, OSBP, OTUD4, OTUD7B, OXA1L, OXSM, P2RY10,
P2RY11, P2RY8, P4HTM, PA2G4, PAAF1, PABIR3, PAF1, PAFAH2, PAIP2, PAN2, PARK7, PBK, PCID2, PCMTD1, PCNA, PDCD10, PDCD1LG2, PDCL, PDE4A, PEMT, PEX12, PEX3, PEX6, PFDN4, PFDN5,
PGAP2, PGBD2, PGBD4, PGS1, PIGG, PIGT, PIH1D2, PIP4K2B, PKIA, PKM, PLEK, PLEKHM3, PLK4, PMFBP1, PNISR, PNN, PNP, PNPO, POC1B, POC1B-GALNT4, POFUT3, POLD3, POLE, POLH, POLQ,
POLR1A, POLR1C, POLR1F, POLR2B, POLR2C, POLR3F, POMP, POR, PPA2, PPCDC, PPHLN1, PPIB, PPID, PPIG, PPIH, PPIL4, PPM1K, PPP1R13L, PPP1R15A, PPP1R15B, PPP1R2, PPP1R35, PPP1R8, PPP2R2A, PPP6C,
PRKCSH, PRKRA, PRKRIP1, PROSER1, PRPF18, PRPF19, PRPSAP1, PSEN1, PSMA3-AS1, PSMB6, PSMB7, PSMD12, PSMD13, PSMD4, PSMD5, PSMD6, PSMD8, PSMD9, PSME3, PSMG3, PSMG3-AS1, PTCD3, PTMA, PTPN22, PTRH2,
PUM1, RAB1A, RAB21, RAB33B, RABGGTA, RABGGTB, RAC2, RACK1, RAD1, RAD18, RAD51C, RAD9B, RAF1, RANBP2, RANBP6, RANGRF, RARS1, RBAK, RBM12, RBM25, RBM26-AS1, RBM28, RBM45, RBM8A, RBMS2,
RC3H2, RCE1, REC8, REPS1, RETSAT, RFC1, RFC3, RFC5, RFT1, RFWD3, RFX5, RGL2, RGS1, RGS14, RGS5, RIC8A, RIF1, RINT1, RMDN3, RMND1, RNASE4, RNASE6, RND1, RNF123, RNF125,
RNF138, RNF166, RNF168, RNF185, RNF25, RNF41, RNF43, RNF7, RNMT, RNPC3, RNU11, RNU12, RPA2, RPAP3, RPF2, RPL10A, RPL13, RPL13A, RPL13AP5, RPL14, RPL17, RPL18, RPL22, RPL23AP53, RPL26,
RPL26L1, RPL28, RPL29, RPL3, RPL30, RPL32, RPL34, RPL35A, RPL36AL, RPL37, RPL37A, RPL38, RPL41, RPL5, RPL7A, RPL8, RPLP1, RPPH1, RPS14, RPS15, RPS15A, RPS16, RPS19, RPS19BP1, RPS2,
RPS20, RPS23, RPS24, RPS26, RPS27, RPS3A, RPS6KB2, RPS7, RPS8, RPS9, RPSA, RPTOR, RPUSD2, RRAGA, RRM1, RRP1, RRP12, RRP15, RRP8, RRS1, RSBN1, RSF1, RSL1D1, RSL24D1, RUNDC3A,
S100A13, S100PBP, SACK1D, SARNP, SART3, SASH3, SASS6, SBDS, SBDSP1, SCAMP3, SCARNA2, SCFD2, SCIMP, SCLT1, SCNM1, SDAD1, SDHAF2, SDR39U1, SEC13, SEC14L1, SEC22B, SEC23B, SECISBP2L, SELENOK, SELENOT,
SELPLG, SEMA6A, SENP2, SENP7, SEPSECS, SEPTIN7P2, SERINC3, SERP1, SETDB1, SF3A3, SF3B1, SF3B3, SF3B5, SFI1, SFT2D3, SFXN5, SGF29, SH2D2A, SH3GLB1, SIDT1, SIKE1, SIRT2, SIRT6, SIVA1, SKA1,
SKA3, SKIC3, SLAMF7, SLC12A2-DT, SLC1A4, SLC1A5, SLC25A16, SLC25A3, SLC25A37, SLC25A38, SLC25A4, SLC25A46, SLC2A5, SLC30A6, SLC30A9, SLC35A2, SLC35A3, SLC35A5, SLC35F5, SLC37A4, SLC38A6, SLC3A2, SLC66A2, SLC7A11, SLC9A8,
SLC9B1, SLIRP, SLX9, SMARCA5, SMARCAL1, SMARCD2, SMG5, SMG7-AS1, SMG8, SMIM26, SMNDC1, SMU1, SNAPC5, SNHG11, SNHG20, SNHG8, SNIP1, SNORD12C, SNORD49A, SNRNP200, SNRPA1, SNRPB, SNRPB2, SNRPD2, SNRPE,
SNU13, SNX14, SNX19, SOCS4, SP140L, SP2, SP3, SPAG16, SPCS2, SPDL1, SPHK2, SPI1, SPOP, SPRYD4, SRF, SRP19, SRP72, SRRD, SRSF10, SRSF11, SRSF4, SRSF6, SS18, SS18L2, SSBP2,
SSNA1, SSR1, SSU72, ST20, STAG3L4, STARD3NL, STK16, STK36, STOML2, STRADA, STX16, STX16-NPEPL1, STX18, STX18-AS1, STXBP3, STXBP4, SUCLG1, SUGT1P3, SUMF1, SUMF2, SUPT5H, SURF6, SWT1, SYAP1, SYCE2,
TACO1, TADA1, TADA3, TAF11, TAF13, TAF2, TAF4B, TAF5, TAGLN2, TAMM41, TANK, TARDBP, TATDN3, TBC1D15, TBC1D19, TBC1D23, TBCB, TBCC, TCF25, TCP11L1, TCTN3, TDG, TDP1, TEFM, TERF2,
TFAM, TFPT, TFRC, TGDS, THADA, THAP1, THAP9, THOC1, THSD1P1, TICAM1, TIMM10B, TIMM17A, TIMM9, TIMMDC1, TIPIN, TLN1, TMED4, TMED7, TMED7-TICAM2, TMEM101, TMEM102, TMEM126A, TMEM128, TMEM129, TMEM161B,
TMEM167B, TMEM168, TMEM170A, TMEM18, TMEM184C, TMEM198B, TMEM222, TMEM277P, TMEM41A, TMEM41B, TMEM60, TMEM62, TMEM79, TMTC3, TNFAIP1, TNFRSF10B, TNFRSF17, TNFSF9, TOB2, TOMM20, TOMM70, TOP3B, TOX4, TP53, TPD52L2,
TPRKB, TRAP1, TRAPPC2, TRAPPC4, TRIAP1, TRIM4, TRIP4, TRIP6, TRMT10C, TRMT1L, TRMT2A, TRMT5, TRMT6, TRMT61B, TRPS1, TSC1, TSC22D4, TSFM, TSHZ1, TSLIG1, TSLIG3B, TTC1, TTC14, TTC31, TTC32,
TTC4, TTI1, TUBA1A, TUBB2A, TUBGCP3, TUBGCP5, TUBGCP6, TUFM, TUSC2, TUT1, TVP23B, TXLNA, TXLNB, TXN2, TYSND1, U2AF1L4, UBA52, UBA6-DT, UBAP1, UBE2A, UBE2F, UBE2F-SCLY, UBE2H, UBE2L6, UBE4A,
UBLCP1, UBR2, UBR4, UBXN1, UBXN4, UBXN6, UEVLD, UFM1, UFSP2, UGP2, ULK4, UMPS, UNC45A, UNC50, UQCRQ, URM1, UROD, USP1, USP30, USP36, USP39, UTP11, UTP23, UTP25, VAMP4,
VCF1, VCPKMT, VGF, VMP1, VPS13B, VPS13C, VPS26C, VPS33B, VPS36, VPS37B, VPS72, VTA1, VTRNA1-1, VTRNA1-2, VTRNA1-3, VWA8, WASHC5, WBP2, WDPCP, WDR24, WDR27, WDR31, WDR55, WDR6, WDR73,
WDR89, WFDC3, WRAP73, WSB1, WWTR1-AS1, XPC, XRCC2, XRN1, XRN2, XRRA1, XTBD1, YIPF2, YIPF3, YME1L1, YOD1, YTHDC1, YTHDC2, YTHDF2, YWHAE, ZBTB11, ZBTB32, ZBTB40, ZC3H10, ZC3H12D, ZC3H13,
ZC3H15, ZC3H7B, ZC3HAV1, ZC3HC1, ZCCHC9, ZCRB1, ZDHHC4, ZDHHC6, ZDHHC7, ZER1, ZFC3H1, ZFP1, ZFR, ZFYVE27, ZKSCAN4, ZMAT2, ZMYM5, ZNF10, ZNF121, ZNF138, ZNF148, ZNF182, ZNF212, ZNF23, ZNF25,
ZNF26, ZNF266, ZNF268, ZNF277, ZNF3, ZNF324B, ZNF335, ZNF337, ZNF33B, ZNF346, ZNF350, ZNF384, ZNF394, ZNF410, ZNF417, ZNF426, ZNF451, ZNF461, ZNF473, ZNF490, ZNF506, ZNF511, ZNF548, ZNF562, ZNF569,
ZNF576, ZNF589, ZNF593, ZNF594, ZNF614, ZNF644, ZNF646, ZNF653, ZNF655, ZNF668, ZNF669, ZNF678, ZNF684, ZNF689, ZNF767P, ZNF780B, ZNF786, ZNF791, ZNF800, ZNF830, ZNF84, ZNF875, ZNHIT2, ZNRF2, ZRANB2,
ZRSR2, ZSCAN21, ZSCAN9, ZWILCH
